GO term: transition metal ion binding
Species: Arabidopsis thaliana
Database: Gene Ontology annotations
Description: Binding to a transition metal ions; a transition metal is an element whose atom has an incomplete d-subshell of extranuclear electrons, or which gives rise to a cation or cations with an incomplete d-subshell. Transition metals often have more than one valency state. Biologically relevant transition metals include vanadium, manganese, iron, copper, cobalt, nickel, molybdenum and silver.
Identifier: GO:0046914
Parent terms: is a metal ion binding
Child terms with annotated genes: iron ion binding (398); copper ion binding (210); zinc ion binding (688); nickel cation binding (17); manganese ion binding (53); molybdenum ion binding (7); cadmium ion binding (2); cobalt ion binding (49)
Aspect: molecular function
Further genes annotated only to more specific terms: 1345
Evidence codes: IBA biological aspect of ancestor; IDA direct assay; IEA electronic annotation

Genes annotated directly (6):
- FP3 (farnesylated protein 3): enables, IDA PMID:10561075
- AT1G54410 (dehydrin family protein): enables, IBA
- MT2A (metallothionein 2A): enables, IBA
- CPN20 (chaperonin 20): enables, IEA
- AT1G47400 (uncharacterized protein): enables, IDA PMID:30323182
- MT2B (metallothionein 2B): enables, IBA
